Organism: Homo sapiens
Source: Harmonizome dataset Tabula Sapiens Gene-Cell Associations
Set type: cell type
Association: gene-cell type associations by differential expression of gene across cell types
Measurement: gene expression by RNA-seq

Genes (100):
IGLL5 IL5RA DERL3 DNAAF1 JSRP1 JCHAIN MZB1 PIM2 FKBP11 CRYBA4 TOR3A SPAG4 SSR4 BRSK1 MEI1 CD38 SEC11C FKBP2 CHST2 PRDX4 TAS1R3 ZNF215 TXNDC11 TXNDC15 SLAMF7
ITM2C PLA2G2D CRELD2 FCRL5 SDF2L1 IFNAR2 TPTE2 PTP4A3 HERPUD1 TAPBPL ERN1 CFAP54 DUSP5 HLA-DOB POU2AF1 FBXL22 TP53INP1 WNT10A CYBA ADGRG5 HSP90B1 SEL1L3 NUGGC RAB30 IGLL1
ERLEC1 BMP8A STARD5 IL2RG IGFLR1 CPNE5 KCNN3 DERL1 SPCS3 TNFRSF18 CCNE2 QPCT SLC1A4 SERPINI1 HSH2D SLC38A5 TMEM156 FICD ANKRD28 BMP8B GLCCI1 CLPTM1L GMPPB CD79A NDUFAF6
CD27 ATAD3C EHMT1 SLCO5A1 SIL1 DCC SPCS2 TRPV3 SSR3 TXNDC5 HSPA13 KRTCAP2 SEL1L HLA-C MANF FBXW7 RPN2 LY96 GNB3 BMP6 ST6GALNAC4 MYDGF SMPDL3B PLCG2 PAIP2B

Gene set: Trachea-plasma cell
plasma cell from trachea associated with CL_0000786 (Tabula Sapiens)
